Set: Ganglioside GD1b (d18:1/24:1(15Z))
Species: Homo sapiens
Database: Harmonizome dataset HMDB Metabolites of Enzymes
Link: http://www.hmdb.ca/metabolites/HMDB11833
Set type: metabolite
Association: protein-metabolite associations by manual literature curation
Measurement: association by literature curation

Genes (39):
B3GALT5, B3GNT5, CD1A, CD1B, CD1C, CD1D, CD1E, CPTP, GBA2, GBGT1, GLTP, GLTPD2, GM2A, GPAA1, LBP, NPC2, PIGA, PIGB, PIGC, PIGF, PIGG, PIGH, PIGK, PIGL, PIGM,
PIGN, PIGO, PIGP, PIGQ, PIGS, PIGT, PIGU, PIGV, PIGW, PIGX, PIGY, PIGZ, PLEKHA8, PLEKHA8P1
